Set: forebrain neural tube
Species: Danio rerio
Database: FishEnrichr library Anatomy GeneRIF
Set type: genes linked to the term through PubMed papers that mention both

Genes (18):
- foxg1a (forkhead box G1a)
- gbx1 (gastrulation brain homeobox 1)
- hmx4 (H6 family homeobox 4)
- ift172 (intraflagellar transport 172)
- ift57 (intraflagellar transport 57 homolog (Chlamydomonas))
- ift88 (intraflagellar transport 88 homolog)
- lgr4 (leucine rich repeat containing G protein-coupled receptor 4)
- lgr6 (leucine rich repeat containing G protein-coupled receptor 6)
- lhx2b (LIM homeobox 2b)
- lhx9 (LIM homeobox 9)
- pax6a (paired box 6a)
- shha (sonic hedgehog signaling molecule a)
- tcf7l1a (transcription factor 7 like 1a)
- wnt8a (wingless-type MMTV integration site family, member 8a)
- zic1 (zic family member 1 (odd-paired homolog, Drosophila))
- zic2a (zic family member 2 (odd-paired homolog, Drosophila), a)
- zic2b (zic family member 2 (odd-paired homolog, Drosophila) b)
- zic4 (zic family member 4)
